Organism: Danio rerio
Source: FishEnrichr library GO Biological Process GeneRIF Predicted zscore
Set type: genes predicted for the term from their co-expression with genes already linked to it

Genes (71):
agt, aldh1l1, aldh7a1, angptl3, apoa4b.1, apoba, cat, cdo1, cldn15lb, csad, cxadr, cyp1a, cyp27b1, cyp3a65, dio1, dio2, eepd1, elovl2, esr2a, esr2b, ezra, f10, fabp1b.1, fabp2, fgf19,
fn1b, foxa2, foxa3, furina, gamt, gapdh, gata6, gcgra, ghrb, gpx4a, hamp, hnf1ba, hsd17b4, igf1, igfbp1a, igfbp2a, ihha, kcng4b, leg1.1, leg1.2, lnx2b, lrp5, met, mttp, myo1b,
npc1, nr5a2, onecutl, osbpl2b, paics, pgrmc1, pllp, plxnb2a.1, rbp4, sdc2, shbg, slc16a1b, slc16a7, slc26a2, slc31a1, slco1d1, sod1, tfa, tfr2, tm4sf4, tm4sf5

Gene set: 10-formyltetrahydrofolate biosynthetic process (GO:0009257)
